Disease: autoimmune lymphoproliferative syndrome type 4
Species: Homo sapiens
Database: GenCC gene-disease validity submissions
Identifier: MONDO:0013767

Genes (1):
- KRAS (KRas proto-oncogene, GTPase): strong (autosomal dominant, PanelApp Australia) PMID:17056636 PMID:23059812
